Swr1 complex
Saccharomyces cerevisiae S288C, Gene Ontology annotations

A multisubunit protein complex that is involved in chromatin remodeling. It is required for the incorporation of the histone variant H2AZ into chromatin. In S. cerevisiae, the complex contains Swr1p, a Swi2/Snf2-related ATPase, and 12 additional subunits.

Identifier: GO:0000812
Synonyms: SWR-C
Parent terms: is a histone deacetylase complex; is a INO80-type complex; part of nuclear chromosome
Aspect: cellular component
Evidence codes: IBA biological aspect of ancestor; IDA direct assay; IEA electronic annotation; IPI physical interaction

Genes annotated directly (15):
- ACT1 (actin): part of, IDA PMID:14645854; IDA PMID:14690608; IDA PMID:16299513; IPI PMID:24034246
- ARP6 (Arp6p): part of, IDA PMID:14645854; IDA PMID:14690608; IDA PMID:16299513; IPI PMID:24034246; 1 more
- SWC5 (Swc5p): part of, IDA PMID:14645854; IDA PMID:14690608; IPI PMID:24034246; IBA
- SWR1 (chromatin-remodeling protein SWR1): part of, IDA PMID:14645854; IDA PMID:14690608; IPI PMID:24034246; IBA
- ARP10 (Arp10p): part of, IBA
- BDF1 (chromatin-binding protein BDF1): part of, IDA PMID:19088068; IPI PMID:24034246
- SWC4 (Swc4p): part of, IDA PMID:14645854; IDA PMID:14690608; IPI PMID:24034246; IBA
- SWC3 (Swc3p): part of, IDA PMID:14645854; IDA PMID:14690608; IPI PMID:24034246; IEA; 1 more
- RVB1 (RuvB family ATP-dependent DNA helicase pontin): part of, IPI with SWR1 PMID:14645854; IPI with VPS71 PMID:14690608; IDA PMID:16299513; IPI PMID:24034246; 2 more
- YAF9 (YEATS domain-containing protein YAF9): part of, IDA PMID:14645854; IDA PMID:14690608; IPI PMID:24034246; IBA
- RVB2 (RuvB family ATP-dependent DNA helicase reptin): part of, IPI with SWR1 PMID:14645854; IPI with VPS71 PMID:14690608; IDA PMID:16299513; IPI PMID:24034246; 2 more
- VPS72 (Vps72p): part of, IDA PMID:14645854; IDA PMID:14690608; IDA PMID:16299513; IPI PMID:24034246; 1 more
- SWC7 (Swc7p): part of, IDA PMID:14690608; IPI PMID:24034246
- ARP4 (Arp4p): part of, IDA PMID:14645854; IDA PMID:14690608; IDA PMID:16299513; IPI PMID:24034246; 1 more
- VPS71 (Vps71p): part of, IDA PMID:14645854; IDA PMID:14690608; IPI PMID:24034246; IBA
